# response to estradiol

Organism: Homo sapiens
Source: miEAA, miRPathDB GO Biological process mature

microRNAs (40):
hsa-let-7c-5p hsa-miR-101-3p hsa-miR-125a-5p hsa-miR-133a-3p hsa-miR-133b hsa-miR-135a-5p hsa-miR-138-5p hsa-miR-144-3p hsa-miR-146a-5p hsa-miR-148a-3p hsa-miR-152-3p hsa-miR-153-3p hsa-miR-155-5p hsa-miR-18a-5p hsa-miR-19a-3p hsa-miR-200a-3p hsa-miR-200b-3p hsa-miR-200c-3p hsa-miR-206 hsa-miR-208a-3p hsa-miR-214-3p hsa-miR-22-3p hsa-miR-221-3p hsa-miR-222-3p hsa-miR-224-5p
hsa-miR-23a-3p hsa-miR-26a-5p hsa-miR-27a-3p hsa-miR-29a-3p hsa-miR-29b-1-5p hsa-miR-29b-3p hsa-miR-29c-3p hsa-miR-29c-5p hsa-miR-34a-3p hsa-miR-34a-5p hsa-miR-369-5p hsa-miR-448 hsa-miR-574-3p hsa-miR-6826-5p hsa-miR-6878-5p
